# Toll-like receptor binding

Organism: Xenopus tropicalis
Source: Gene Ontology annotations
Aspect: molecular function
Evidence codes: IBA biological aspect of ancestor; IEA electronic annotation

Binding to a Toll-like protein, a pattern recognition receptor that binds pattern motifs from a variety of microbial sources to initiate an innate immune response.

Genes annotated directly (2):
- myd88 (myeloid differentiation primary response 88): enables, IBA
- unc93b1 (unc-93 homolog B1, TLR signaling regulator): enables, IEA; IBA

Further genes annotated to more specific terms (5):
- LOC100491693 (uncharacterized LOC100491693)
- LOC100495326
- tirap (toll-interleukin 1 receptor (TIR) domain containing adaptor protein)
- tlr1 (toll-like receptor 1)
- tlr6 (toll like receptor 6)

Identifier: GO:0035325
Synonyms: TLR binding
Parent terms: is a signaling receptor binding
Child terms with annotated genes: Toll-like receptor 4 binding (2); Toll-like receptor 2 binding (5)
